Organism: Homo sapiens
Source: CellMarker 2.0
Tissue: Lung
Condition: Lung Adenocarcinoma

Marker genes (3):
- MUC4 (mucin 4, cell surface associated): experiment (PMID 33972311)
- HP (haptoglobin): experiment (PMID 33972311)
- TFF3 (trefoil factor 3): experiment (PMID 33972311)

Cell type: Secretory cell, Lung, Lung Adenocarcinoma
Cell Ontology: CL:0000151
Papers: Resolving the Spatial and Cellular Architecture of Lung Adenocarcinoma by Multiregion Single-Cell Sequencing. Cancer discovery 2021 (PMID 33972311)
